Agranular insular area, ventral part, layer 2/3
Mus musculus, Enrichr library Allen Brain Atlas

Set type: genes expressed above or below the brain average in a brain structure
Resource: http://www.brain-map.org/

Up-regulated or higher (301):
Aasdhppt, Abhd14b, Ccr9, Aco1, Actr2, Adad1, Adam10, Adam17, Adamts9, Adck1, Adgrg7, Adgrl2, Aga, Ager, Aggf1, Alg6, Alkbh8, Ambn, Anapc13, Ankra2, Ankrd34a, Ap4s1, Apom, Arhgap19, Armc8,
Asah1, Asb7, Ascc2, Bnc1, Atoh8, B4galt6, Bag4, Bcat2, Bmp8a, Bnip3, Brd7, C10ORF90, C11ORF57, C11ORF97, C12ORF56, C16ORF92, C19ORF60, C1ORF185, C4ORF26, C5ORF52, C6ORF203, C9ORF40, Cask, Catsperb, Ccdc83,
Ccdc86, Cdc25a, Cdh10, Cdrt4, Cdyl2, Cep250, Cep55, Cfap68, Chac1, Chmp1a, Chst3, Chsy3, Cldn9, Clspn, Cnnm3, Cnot1, Commd10, Cox19, Crhr2, Crnkl1, Csf3r, Cth, Cwc25, Cyb5b, D130043K22Rik,
Dab2ip, Dedd, Dhx34, Diablo, Disc1, Dkk2, Dmwd, Dnajb12, Dpm2, Dsg2, Dyrk1a, E2f4, Eefsec, Egr4, Eif2b4, Eipr1, Emd, Entpd1, Ep300, Erap1, Etnk2, Evi2b, Exoc8, Exosc2, Fam3c,
Fat1, Fbxl2, Fbxo42, Fcer2a, Fgd2, Fgl1, Fjx1, Flrt1, Fras1, Gadd45b, Gadl1, Gask1a, Gbp5, Gcc2, Gfra3, Gipc1, Gjb4, Gmip, Gng2, Gpr68, Grn, Grpr, Gtf2h3, Hao2, Hgs,
Hilpda, Hint2, Hnrnpf, Htr2a, Igdcc3, Ikbkb, Il17a, Il18r1, Ilkap, Impg2, Kcnv2, Kctd10, Kctd11, Kel, Kif23, Kiss1, Klk12, Klk5, Klk9, Lamb3, Larp1, Leng9, Lhfpl1, Lin28b, Lins1,
LOC102723545, Lrit2, Lrrc41, Lrriq1, Macrod2, Mef2b, Mep1a, Mettl3, Miip, Mindy4, Mmp16, Mnx1, Mpdu1, Mrpl27, Mrpl44, Mrps21, Mrps5, Msln, Mst1, Myl4, Myof, Naa16, Nagk, Nanos2, Ndst2,
Nectin3, Negr1, Nfia, Nfyb, Npat, Npepl1, Nt5c2, Nudt1, Nvl, Omg, OR1S1, Osbpl11, Otud6a, Paics, Paox, Pcsk9, Pde4b, Pde6d, Pdgfa, Pdia3, Pdia5, Pex5, Pgbd1, Pkdrej, Pkp1,
Plaur, Pld4, Plk4, Pnrc1, Pnrc2, Polr2k, Pou5f1, Ppfia3, Ppm1g, Prkag2, Prkci, Prpf38a, Prph2, Prph, Prr14, Prss16, Ptbp1, Ptpn1, Ptrh2, Pxmp2, Pyy, Qtgal, R3hdml, Rab9, Rag1, Ralbp1,
Rbm18, Rdh12, Riok3, Rnf130, Ropn1l, Rufy4, Sart1, Sbno1, Scn11a, Sdk1, Secisbp2l, Sel1l, Sema4f, Setd5, Sh3gl3, Siglecg, Six1, Dda1, SLC22A24, Slc2a3, Slc35f5, Slc4a10, Slc68a1, Slitrk5, Smyd3,
Snrnp27, Snrnp35, Snx18, Spaca1, Spg11, Srpk3, Srr, Ssbp3, St14, Stub1, Sumo1, Susd5, Synpo2l, Tbrg1, Tcf3, Tfpt, Tgif2lx1, Thra, Tmem120b, Tmem138, Tmem39b, Tmem50b, Tmem64, Tmem9, Tnnc1,
Trappc2l, Trappc6b, Trib2, Trim14, Trim26, Trmt5, Tyrobp, Ubl5, Urgcp, Usp10, Utp25, Utp4, Vkorc1l1, Vps37a, Vps4a, Wdr74, Xrcc6, Yap1, Yju2, Zc3h6, Zfp410, Zfp637, Zfp647, Zmat5, Zmynd15

Down-regulated or lower (300):
Abat, Abcc8, Acadl, Acss2, Actr5, Adad2, Adamtsl1, Adgrf4, Adipor2, Agbl1, Agtrap, Ahcyl2, Akap12, Aldh9a1, Alpk3, Amy2b, Ano2, Apcs, Apeh, Arhgef10, Armcx3, Arrdc1, Aspa, Atad5, Atp11c,
Atp13a4, Atp5pf, Atp7b, Atp8b1, B3galt5, C11ORF70, C16ORF54, C16ORF62, C19ORF38, C1ORF50, C1ORF52, C1ql2, C20ORF195, C5ORF46, Calhm4, Camp, Caprin2, Cat, Ccdc120, Ccl25, Ccnd3, Cd207, Cdhr4, Cecr2, Cenpi,
Ces4a, Cfd, Cfl2, Chpt1, Chrm5, Chrna3, Chrna9, Cldn19, Cldnd2, Clec14a, Clic6, Cmtm5, Col4a5, Crebl2, Crebzf, Cryab, Crygn, Csrp1, Cubn, Dact1, Dhx35, Dipk1c, Dlk1, Dna2, Dnajb7,
Drc11, Dydc1, Eif1b, Ell3, Elmod2, Fads6, Fam124b, Fam174a, Fan1, Fchsd2, Fsip1, Fyttd1, Gatm, Gcsh, Gdf11, Get1, Gjb6, Glipr2, Glp1r, Glud1, Gnb3, Gnrhr, Gpc5, Gpha2, Gpn3,
Gpsm3, Grhpr, Grk2, Gsn, Gulp1, Hemgn, Hmga1, Hopx, Hormad1, Icmt, Igf2, Il17rb, Ints4, Iqsec1, Itga2, Itga3, Itga8, Itgb1, Itgb3bp, Kcnh2, Kcnh8, Kcnj16, Kctd8, Kdm2b, Kif6,
Kirrel2, Klhl1, Krtdap, Ldlr, Lgsn, Lhx5, Lilrb4a, LOC100507656, LOC102723903, Lrat, Lrig1, Lrp2, Lrrc34, Map3k1, Mapk15, Marco, Matcap1, Mc3r, Mettl21a, Mfsd2a, Micall2, Mki67, Mkrn2, Mkrn3, Mmp15,
Mmp7, Mog, Msto1, Mtm1, Myl9, Naga, Ndufc1, Nrf1, Nlrc3, Nlrp3, Nmral1, Nodal, Nrip2, Nsun4, Nubpl, Ocm, Odad1, Or10v1, Or13a1, Or13j1, Id3, Or1m1, Or2c1, Or4n5, Or52b4,
Or52l1, Or6s1, Osbpl7, Padi2, Pank2, Papln, Pappa, Parp2, Parva, Pbld1, Pcdhb1, Pde1c, Pde6b, Pdlim2, Phf20, Phldb2, Pigh, Pkd2l1, Pla2g12a, Pla2g7, Pla2r1, Pld5, Pm20d2, Pnpla3, Prpsap2,
Prr18, Prrx2, Prss42, Ptgds, Ptgfr, Pmp22, Pym1, Rab20, Rab9b, Rad9b, Rarres2, Rcan3, Rcbtb2, Rassf4, Rinl, Rnf152, Rpl3l, Rps17, Rrh, S100a16, Samd10, Scn7a, Sema4d, SERPINB1, Serpind1,
Serpinf1, Sh3bgrl2, Shd, Sil1, Slc11a2, Slc13a3, Slc15a5, Slc25a34, Slc25a39, Slc26a5, Slc2a4, Slc38a4, Slc39a12, Slc39a2, Slc5a12, Sntb1, Snx4, Sowahb, Sox13, Spint1, Srebf1, Stard9, Steap2, Stk33, Sult6b1,
Sun3, Sycp3, Sytl3, Taok2, TAS2R13, TAS2R16, Tbc1d16, Tektl1, Tespa1, Tmem126b, Tmem225, Tmem239, Tmem41a, Tmem87b, Tmprss11f, Tnxb, Tob2, Tpra1, Trim28, Trim56, Trmt2b, Trmu, Tsc22d3, Tspan2, Tspan8,
Ttk, Ttc38, Ttyh2, Txnrd1, Ubxn2a, Unc13c, Unc5b, Upk3b, Usp40, Usp6nl, UTP14C, Vcl, Vsig10, Vwa5a, Vwce, Wdr31, Wnt2b, Wnt6, Zcrb1, Zfp182, Zfp667, ZNF566, ZNF688, ZNF726, Zxdc
